Pathway: BIOCARTA_EEA1_PATHWAY
Species: Homo sapiens
Database: MSigDB C2, Enrichment Map gene sets

Genes (7):
- EEA1 (early endosome antigen 1)
- EGF (epidermal growth factor)
- EGFR (epidermal growth factor receptor)
- HGS (hepatocyte growth factor-regulated tyrosine kinase substrate)
- RAB5A (RAB5A, member RAS oncogene family)
- TF (transferrin)
- TFRC (transferrin receptor)
